# Carnitine shuttle

Organism: Rattus norvegicus
Source: Reactome, Enrichment Map gene sets
Note: members projected from human orthologs

Genes (11):
- Rxra (retinoid X receptor alpha)
- Slc25a20 (solute carrier family 25 member 20)
- Prkab2 (protein kinase AMP-activated non-catalytic subunit beta 2)
- Ppard (peroxisome proliferator-activated receptor delta)
- Cpt2 (carnitine palmitoyltransferase 2)
- Slc22a5 (solute carrier family 22 member 5)
- Mid1ip1 (MID1 interacting protein 1)
- Cpt1a (carnitine palmitoyltransferase 1A)
- Cpt1b (carnitine palmitoyltransferase 1B)
- Prkag2 (protein kinase AMP-activated non-catalytic subunit gamma 2)
- Thrsp (thyroid hormone responsive)

Identifier: R-RNO-200425.1
